microRNA set: positive regulation of autophagy of mitochondrion (GO:1903599)
Species: Homo sapiens
Database: miEAA, GO Annotations indirect mature

microRNAs (59):
hsa-miR-6822-5p, hsa-miR-193b-5p, hsa-miR-4438, hsa-miR-19a-3p, hsa-miR-6818-5p, hsa-miR-588, hsa-miR-579-3p, hsa-miR-92a-3p, hsa-miR-3929, hsa-miR-122-5p, hsa-miR-3664-3p, hsa-miR-16-5p, hsa-miR-4435, hsa-miR-203a-3p, hsa-miR-6750-5p, hsa-miR-4478, hsa-miR-9-5p, hsa-let-7b-5p, hsa-miR-5680, hsa-miR-483-5p, hsa-miR-19b-3p, hsa-miR-147a, hsa-miR-4294, hsa-miR-8078, hsa-miR-9500,
hsa-miR-4330, hsa-miR-100-5p, hsa-miR-3674, hsa-miR-103a-3p, hsa-miR-7847-3p, hsa-miR-4309, hsa-miR-222-3p, hsa-miR-335-5p, hsa-miR-5100, hsa-miR-5584-5p, hsa-miR-3187-3p, hsa-miR-1303, hsa-miR-4755-3p, hsa-miR-3198, hsa-miR-324-5p, hsa-miR-548s, hsa-miR-106b-5p, hsa-miR-181a-5p, hsa-miR-877-5p, hsa-miR-644a, hsa-miR-92b-3p, hsa-miR-17-5p, hsa-miR-1289, hsa-miR-4701-5p, hsa-miR-127-5p,
hsa-miR-421, hsa-miR-3911, hsa-miR-1288-5p, hsa-miR-26b-5p, hsa-miR-6854-5p, hsa-miR-185-5p, hsa-miR-135b-3p, hsa-miR-6806-5p, hsa-miR-664b-3p
